hsa-miR-490-3p
Homo sapiens, Harmonizome dataset TargetScan Predicted Nonconserved microRNA Targets

Link: http://www.targetscan.org/cgi-bin/targetscan/vert_70/targetscan.cgi?mirg=hsa-miR-490-3p
Set type: microRNA
Association: target gene-microRNA associations predicted using nonconserved miRNA seed sequences
Measurement: association by computational motif search

Genes (369):
PPEF1, SMO, ATP6V1C2, DOP1B, GATC, ANKRD44, CEP85L, KIAA1328, POLR1B, ITPR1, POU2F1, THAP2, TM4SF18, GEN1, MTR, S100A7A, CD8B, VDAC1, VPS35L, ZSCAN32, SPON1, CYCS, BBS9, CHD1, ARMC5,
ITGA10, ABCC2, MBOAT7, GALNT18, SPTLC1, TXLNB, CNTF, ZFP2, ANKRD6, MED20, IRX6, ZNF662, PLD6, SDR39U1, ZNF572, MTARC2, TGIF2, CLEC18A, PDE7B, CYP1B1, CLDN10, RTBDN, SDE2, IL1R1, SLC25A35,
EDA2R, PPCDC, AKR1E2, CLEC18B, GPNMB, PIGZ, PIP4K2B, SEC22B, ZNF583, WEE2, BLTP3A, PLA2G4E, MBOAT1, SAPCD2, MAVS, TSTD3P, ZC3H12C, ALOXE3, ALDH8A1, TXNDC15, CLEC18C, ALKBH1, DCLRE1B, LOC100132146, TPD52,
SLC35A4, STX11, APOL1, DUS4L, TAF5, SERPINA9, TRAK2, ASAP2, PEX12, CDY1B, ZDBF2, APOL2, TNFAIP2, RAB6A, MTRNR2L7, RBPJ, PRKX, IL1RAP, ZNF680, TP53BP1, COLEC10, FAM241A, RUNX2, TMEM213, ZNF19,
CDY1, CFAP68, TSHR, FXYD3, TIMM8B, MYO1B, GNAQ, UBE2F, NUDT12, MAP4K3, C3orf52, LRRC2, GFOD2, KMT5B, RFC3, KCNIP2, RAB21, ZNF397, ZNF461, HLTF, AK5, NUS1, COMMD10, ZNF784, UTP20,
STPG4, PRKCD, STAT4, UBQLN1, HSD17B11, VPS13B, TFAP4, MAGI1, OTOP2, MTRNR2L1, HCP5, PRPF38A, TMEM263, LYPD6, CYP4F2, ZFYVE16, SEH1L, C6orf89, SLC6A7, KRT36, MRPL22, PCGF3, CSTF2T, GCA, ASCC3,
PEX10, TPP1, MIS12, SLCO4C1, BTAF1, SMARCE1, TSEN34, EPCIP, PIGX, ATP9A, ABCA13, FRA10AC1, CLCC1, GRIA1, ALOX5AP, LRTM2, ZBTB2, ZNF853, DUT, VIT, TLCD5, NMNAT3, NCOA7, MTRNR2L5, TFRC,
PAXIP1, MCRS1, DNAH14, KCNS1, CSRP1, DTNBP1, MTMR3, AHR, OPHN1, TAL2, ABCC4, GRM1, SERINC3, ALPK2, CDK2AP1, RHPN2, ANHX, BCL2L11, TNFSF10, SLC28A3, ATP8A1, TNKS2, VEZT, LRRTM3, FANCF,
ADAM28, CLXN, POLR1F, PPIL2, SUPT3H, CERS5, RHOBTB3, GGCX, SLTM, TMEM147, VSIG10, RAB39A, MAGEA3, FGF1, EPHA3, TMOD3, MAGEA6, RSF1, CFAP44, RUBCN, CHMP1A, NPM1, TSPAN6, LINC02693, GRAMD1C,
NUB1, OSBPL2, NALCN, TMEM94, ODAPH, NSD2, LTAP1, KIF7, IL33, ERG, NUDT10, AKIRIN1, MAP7, CNOT4, IREB2, MDFI, SNX20, DDX42, FBXL5, CCDC144A, EXOSC3, KYAT1, ZNF317, UBR1, IQCF3,
ZNF746, BICD2, C1QTNF6, SLC16A1, ZC3H6, COX15, SAE1, KCNS2, FDXR, ARHGAP30, IQCJ, TPCN1, STRIP2, AVL9, SLC75A1, TRAK1, AIMP1, FGFBP3, HTR1F, SCML4, KCNJ15, MAN2B2, MSTN, RSAD2, C1QTNF8,
SEPHS2, DNAJC9, SCO1, KRTAP24-1, USP46, THEM4, TYR, GRIN2A, TPM3, ELK4, EVL, POFUT1, RBM7, TYW2, STX6, CD1D, CHAMP1, UBR2, GABRA3, ARIH2OS, SYT1, RNF144B, CYLD, ASF1A, BAALC,
COA8, UPB1, ANKRD18A, DOCK10, GCNT3, PEX19, C5orf24, GTF3C4, HLA-DPB1, LGSN, ATOSA, TACSTD2, IRAK1, SMG7, PPP6C, ANKRD23, DEFB118, ZKSCAN3, ACAD9, TENT5A, NDE1, MRPS23, HLA-DRB4, KLHL27, LDLR,
CILP, PI4KB, FBXO16, KDELR3, ZNF229, UPK1A, MAGI3, MLXIPL, TMEM139, CD52, UTP11, ZNF589, CDC50B, INHBE, ATP6V1A, CDH5, DNAH9, TEPSIN, PROM2, ATMIN, CD300E, KIR3DL2, DPT, CDC50A, NPNT,
CST9, TAB3, PKD2, RB1, NKAIN1, BTC, PRDM2, PHLDB2, SLC25A45, PER3, DENR, ZNF652, GLDN, NR3C2, PHACTR4, SAR1A, SLC8A1, SHROOM4, CAB39
